Organism: Homo sapiens
Source: Probes & Drugs

Targets (4):
- BCL2L1 (BCL2 like 1): covalent; biochemical pActivity 6.76; cellular pActivity 6.23
- MCL1 (MCL1 apoptosis regulator, BCL2 family member): biochemical pActivity 5.22
- BCL2L2 (BCL2 like 2): biochemical pActivity 5.36
- BCL2 (BCL2 apoptosis regulator): biochemical pActivity 5.89

Compound: PD170013
